# TOR signaling (GO:0031929)

Organism: Homo sapiens
Source: miEAA, GO Annotations indirect mature

microRNAs (526):
hsa-miR-4652-5p, hsa-miR-4278, hsa-miR-499b-5p, hsa-miR-1207-5p, hsa-miR-218-5p, hsa-miR-940, hsa-miR-7-5p, hsa-miR-1295b-5p, hsa-miR-7847-3p, hsa-miR-5583-3p, hsa-miR-4757-3p, hsa-miR-5047, hsa-miR-3934-5p, hsa-miR-17-5p, hsa-miR-655-5p, hsa-miR-223-5p, hsa-miR-6779-5p, hsa-miR-6847-5p, hsa-miR-455-5p, hsa-miR-670-3p, hsa-miR-550a-5p, hsa-miR-548u, hsa-miR-7844-5p, hsa-miR-4640-5p, hsa-miR-6747-3p,
hsa-miR-125b-5p, hsa-miR-374a-5p, hsa-miR-542-3p, hsa-miR-6857-3p, hsa-let-7c-5p, hsa-miR-582-3p, hsa-miR-129-2-3p, hsa-miR-24-2-5p, hsa-miR-1273h-5p, hsa-miR-664b-3p, hsa-miR-193a-5p, hsa-miR-4677-3p, hsa-miR-132-3p, hsa-miR-2467-3p, hsa-miR-192-3p, hsa-miR-362-5p, hsa-miR-302f, hsa-miR-5687, hsa-miR-4719, hsa-miR-185-3p, hsa-miR-6760-5p, hsa-miR-3689b-3p, hsa-miR-134-5p, hsa-miR-6794-5p, hsa-miR-580-3p,
hsa-miR-3689c, hsa-miR-4262, hsa-miR-184, hsa-miR-558, hsa-miR-4446-3p, hsa-miR-548f-5p, hsa-miR-378c, hsa-miR-5196-5p, hsa-miR-5586-3p, hsa-miR-200c-3p, hsa-miR-548f-3p, hsa-miR-6891-5p, hsa-miR-548p, hsa-miR-302c-3p, hsa-miR-7112-5p, hsa-miR-378b, hsa-miR-1271-5p, hsa-miR-4695-5p, hsa-miR-365b-3p, hsa-miR-1296-5p, hsa-miR-382-5p, hsa-miR-6808-5p, hsa-miR-4284, hsa-miR-124-3p, hsa-miR-6753-5p,
hsa-miR-103a-3p, hsa-miR-23a-3p, hsa-miR-25-5p, hsa-miR-4743-3p, hsa-miR-3692-5p, hsa-miR-6720-5p, hsa-miR-676-3p, hsa-miR-1912-3p, hsa-miR-6512-3p, hsa-miR-302d-3p, hsa-miR-6807-5p, hsa-miR-1253, hsa-miR-6165, hsa-miR-5702, hsa-miR-216a-3p, hsa-miR-199a-3p, hsa-miR-23b-3p, hsa-miR-7110-3p, hsa-miR-5698, hsa-miR-181d-5p, hsa-miR-6878-3p, hsa-miR-921, hsa-miR-6810-5p, hsa-miR-6877-3p, hsa-miR-24-3p,
hsa-miR-4668-5p, hsa-miR-342-3p, hsa-miR-7703, hsa-miR-210-5p, hsa-miR-4765, hsa-miR-759, hsa-miR-3065-3p, hsa-miR-548x-5p, hsa-miR-744-3p, hsa-miR-3190-5p, hsa-miR-4638-3p, hsa-miR-6127, hsa-miR-133b, hsa-miR-495-3p, hsa-miR-27a-5p, hsa-miR-1271-3p, hsa-miR-22-3p, hsa-miR-6764-3p, hsa-miR-105-5p, hsa-miR-664a-3p, hsa-miR-3173-3p, hsa-miR-93-3p, hsa-let-7e-5p, hsa-miR-4644, hsa-miR-5591-3p,
hsa-miR-4286, hsa-miR-138-1-3p, hsa-miR-497-5p, hsa-miR-6870-5p, hsa-miR-137-3p, hsa-miR-3611, hsa-miR-5000-3p, hsa-miR-410-3p, hsa-miR-6740-3p, hsa-miR-8062, hsa-miR-4652-3p, hsa-miR-4668-3p, hsa-miR-194-3p, hsa-miR-181c-5p, hsa-miR-3158-5p, hsa-miR-363-3p, hsa-miR-100-5p, hsa-miR-4311, hsa-miR-944, hsa-miR-95-5p, hsa-miR-101-3p, hsa-miR-4446-5p, hsa-miR-6511a-5p, hsa-miR-3161, hsa-miR-6893-5p,
hsa-miR-29b-3p, hsa-miR-606, hsa-miR-767-5p, hsa-miR-937-5p, hsa-miR-3681-3p, hsa-miR-939-5p, hsa-miR-7161-5p, hsa-miR-6499-3p, hsa-miR-21-5p, hsa-miR-4673, hsa-miR-4703-5p, hsa-miR-1910-3p, hsa-miR-548aj-5p, hsa-miR-3618, hsa-miR-500b-5p, hsa-miR-764, hsa-miR-7976, hsa-miR-150-5p, hsa-miR-877-5p, hsa-miR-27a-3p, hsa-miR-6838-5p, hsa-miR-653-5p, hsa-miR-548c-3p, hsa-miR-155-5p, hsa-miR-518c-5p,
hsa-miR-5696, hsa-miR-7106-5p, hsa-miR-5003-3p, hsa-miR-4716-3p, hsa-miR-8485, hsa-miR-23c, hsa-miR-455-3p, hsa-let-7a-5p, hsa-miR-4661-5p, hsa-miR-128-3p, hsa-miR-4713-5p, hsa-miR-494-3p, hsa-miR-6780a-5p, hsa-miR-8085, hsa-miR-1468-3p, hsa-miR-451a, hsa-miR-6081, hsa-miR-3928-3p, hsa-miR-7111-5p, hsa-miR-30c-5p, hsa-miR-149-3p, hsa-miR-6800-5p, hsa-miR-181b-5p, hsa-miR-1224-3p, hsa-miR-6888-3p,
hsa-miR-6867-5p, hsa-miR-16-5p, hsa-miR-488-3p, hsa-miR-484, hsa-miR-4773, hsa-miR-99a-5p, hsa-miR-186-5p, hsa-miR-511-3p, hsa-miR-3689a-3p, hsa-miR-205-3p, hsa-miR-4533, hsa-miR-548aw, hsa-miR-7152-5p, hsa-miR-4699-5p, hsa-miR-451b, hsa-miR-874-5p, hsa-miR-665, hsa-miR-3118, hsa-miR-4711-3p, hsa-miR-6501-5p, hsa-miR-4789-5p, hsa-miR-503-5p, hsa-miR-4722-5p, hsa-miR-5186, hsa-miR-4513,
hsa-miR-374b-5p, hsa-miR-5003-5p, hsa-miR-500b-3p, hsa-miR-141-5p, hsa-miR-6503-3p, hsa-miR-6069, hsa-miR-4443, hsa-miR-19b-3p, hsa-miR-1827, hsa-miR-573, hsa-miR-6819-3p, hsa-miR-3942-3p, hsa-miR-3188, hsa-miR-6782-5p, hsa-miR-4257, hsa-miR-6894-5p, hsa-miR-3124-3p, hsa-miR-296-3p, hsa-miR-378e, hsa-miR-3160-3p, hsa-miR-5094, hsa-miR-6823-5p, hsa-miR-6715b-5p, hsa-miR-215-5p, hsa-miR-599,
hsa-miR-3191-3p, hsa-miR-658, hsa-miR-6510-5p, hsa-miR-6815-5p, hsa-miR-202-3p, hsa-miR-224-5p, hsa-miR-4306, hsa-miR-3678-3p, hsa-miR-377-5p, hsa-miR-93-5p, hsa-miR-744-5p, hsa-miR-532-3p, hsa-miR-488-5p, hsa-miR-99b-5p, hsa-miR-6895-3p, hsa-miR-3942-5p, hsa-miR-7156-3p, hsa-miR-378a-3p, hsa-miR-4495, hsa-miR-182-3p, hsa-miR-548g-5p, hsa-miR-3915, hsa-miR-5194, hsa-miR-661, hsa-miR-4529-5p,
hsa-miR-6824-5p, hsa-miR-125a-5p, hsa-miR-4726-5p, hsa-miR-6804-5p, hsa-miR-185-5p, hsa-miR-3130-5p, hsa-miR-34a-5p, hsa-miR-130a-5p, hsa-miR-6071, hsa-miR-30e-5p, hsa-miR-6817-3p, hsa-miR-4779, hsa-miR-379-3p, hsa-miR-654-3p, hsa-miR-4679, hsa-miR-2116-3p, hsa-miR-877-3p, hsa-miR-4645-5p, hsa-miR-6860, hsa-miR-934, hsa-miR-544a, hsa-miR-1343-3p, hsa-miR-6738-5p, hsa-miR-4275, hsa-miR-373-3p,
hsa-miR-138-5p, hsa-miR-1277-5p, hsa-miR-640, hsa-miR-4438, hsa-miR-362-3p, hsa-miR-329-3p, hsa-miR-6821-3p, hsa-miR-4757-5p, hsa-miR-6766-5p, hsa-miR-4763-3p, hsa-miR-193b-3p, hsa-miR-6132, hsa-miR-6770-5p, hsa-miR-6834-5p, hsa-miR-1-3p, hsa-miR-145-5p, hsa-miR-6133, hsa-miR-496, hsa-miR-4689, hsa-miR-423-5p, hsa-miR-6895-5p, hsa-miR-6830-3p, hsa-miR-422a, hsa-miR-367-3p, hsa-miR-92b-3p,
hsa-miR-548ah-5p, hsa-miR-6783-3p, hsa-miR-92a-2-5p, hsa-miR-6508-3p, hsa-miR-96-5p, hsa-miR-6806-3p, hsa-let-7d-5p, hsa-miR-593-5p, hsa-miR-192-5p, hsa-miR-1301-3p, hsa-miR-652-3p, hsa-miR-491-5p, hsa-miR-183-5p, hsa-miR-4448, hsa-miR-939-3p, hsa-miR-4686, hsa-miR-4423-5p, hsa-miR-3924, hsa-miR-32-5p, hsa-miR-4482-5p, hsa-miR-550b-2-5p, hsa-miR-98-5p, hsa-miR-4755-3p, hsa-miR-18a-5p, hsa-miR-548e-3p,
hsa-miR-6824-3p, hsa-miR-3187-3p, hsa-let-7f-5p, hsa-miR-181a-5p, hsa-miR-26b-5p, hsa-miR-3136-5p, hsa-miR-15b-5p, hsa-miR-1260b, hsa-miR-642a-5p, hsa-miR-6731-5p, hsa-miR-3171, hsa-miR-3191-5p, hsa-miR-3928-5p, hsa-miR-4729, hsa-miR-6840-3p, hsa-miR-129-1-3p, hsa-miR-203b-3p, hsa-miR-548az-3p, hsa-miR-143-3p, hsa-miR-493-5p, hsa-miR-6866-3p, hsa-miR-4742-3p, hsa-miR-489-3p, hsa-miR-4795-5p, hsa-miR-101-5p,
hsa-miR-520c-3p, hsa-miR-579-3p, hsa-miR-193a-3p, hsa-miR-10b-5p, hsa-miR-627-3p, hsa-miR-766-3p, hsa-miR-637, hsa-miR-1323, hsa-miR-326, hsa-miR-378d, hsa-miR-3127-3p, hsa-miR-4326, hsa-miR-6086, hsa-miR-760, hsa-miR-424-5p, hsa-miR-5197-3p, hsa-miR-548ar-3p, hsa-miR-330-5p, hsa-miR-338-3p, hsa-miR-1226-5p, hsa-miR-4747-5p, hsa-miR-18a-3p, hsa-miR-30b-5p, hsa-miR-340-5p, hsa-miR-4687-5p,
hsa-miR-4436b-5p, hsa-miR-140-5p, hsa-miR-302b-3p, hsa-miR-708-5p, hsa-miR-4457, hsa-miR-3941, hsa-miR-550a-3-5p, hsa-miR-4433b-3p, hsa-miR-548o-3p, hsa-miR-4510, hsa-miR-1257, hsa-miR-6836-5p, hsa-miR-5571-3p, hsa-miR-1972, hsa-miR-4711-5p, hsa-miR-30b-3p, hsa-miR-4439, hsa-miR-6855-3p, hsa-miR-378h, hsa-miR-182-5p, hsa-miR-409-3p, hsa-miR-6748-5p, hsa-miR-25-3p, hsa-miR-587, hsa-miR-3609,
hsa-miR-3174, hsa-miR-125a-3p, hsa-miR-4325, hsa-miR-219b-3p, hsa-miR-1343-5p, hsa-miR-24-1-5p, hsa-miR-5582-5p, hsa-miR-107, hsa-miR-6871-3p, hsa-miR-3616-5p, hsa-miR-603, hsa-miR-27b-3p, hsa-miR-365a-3p, hsa-miR-3144-5p, hsa-miR-1914-3p, hsa-miR-375-3p, hsa-miR-6865-5p, hsa-miR-6734-5p, hsa-miR-4793-3p, hsa-miR-3184-5p, hsa-miR-650, hsa-miR-26b-3p, hsa-miR-615-3p, hsa-miR-574-5p, hsa-miR-4651,
hsa-miR-4487, hsa-miR-4490, hsa-miR-4768-3p, hsa-miR-4323, hsa-miR-583, hsa-miR-6129, hsa-miR-625-3p, hsa-miR-5011-5p, hsa-miR-30a-5p, hsa-miR-378i, hsa-miR-7112-3p, hsa-miR-4530, hsa-miR-6884-3p, hsa-miR-6721-5p, hsa-miR-6516-5p, hsa-miR-7151-3p, hsa-miR-6873-5p, hsa-miR-298, hsa-miR-4269, hsa-miR-548a-3p, hsa-miR-765, hsa-miR-382-3p, hsa-let-7b-5p, hsa-miR-6790-3p, hsa-miR-6756-3p,
hsa-miR-302a-3p, hsa-miR-377-3p, hsa-miR-195-5p, hsa-miR-212-5p, hsa-miR-6756-5p, hsa-miR-548e-5p, hsa-miR-15a-5p, hsa-miR-206, hsa-miR-5582-3p, hsa-miR-126-3p, hsa-miR-6077, hsa-miR-3074-5p, hsa-miR-6779-3p, hsa-miR-127-5p, hsa-miR-3612, hsa-miR-26a-5p, hsa-miR-378f, hsa-miR-5693, hsa-miR-138-2-3p, hsa-miR-1228-3p, hsa-miR-144-3p, hsa-miR-6744-3p, hsa-miR-378a-5p, hsa-miR-29c-3p, hsa-miR-92b-5p,
hsa-miR-4312, hsa-miR-6778-3p, hsa-miR-608, hsa-miR-500a-5p, hsa-miR-19a-3p, hsa-miR-6130, hsa-miR-92a-3p, hsa-miR-6504-3p, hsa-miR-508-5p, hsa-miR-4751, hsa-miR-6849-3p, hsa-miR-188-5p, hsa-miR-4524b-3p, hsa-miR-6829-5p, hsa-miR-4436a, hsa-miR-190a-3p, hsa-miR-196b-5p, hsa-miR-30d-5p, hsa-miR-136-5p, hsa-miR-409-5p, hsa-miR-6873-3p, hsa-miR-6789-5p, hsa-miR-4723-5p, hsa-miR-6765-3p, hsa-miR-3163,
hsa-miR-6802-5p
